microRNA set: diolein transacylation activity (GO:0051265)
Species: Mus musculus
Database: miEAA, GO Annotations indirect mature

microRNAs (21):
- mmu-miR-3082-5p
- mmu-miR-3066-5p
- mmu-miR-10a-5p
- mmu-miR-466p-3p
- mmu-miR-10b-5p
- mmu-miR-339-5p
- mmu-miR-876-5p
- mmu-miR-1199-5p
- mmu-miR-1195
- mmu-miR-706
- mmu-miR-709
- mmu-miR-453
- mmu-miR-376c-3p
- mmu-miR-665-3p
- mmu-miR-804
- mmu-miR-298-5p
- mmu-miR-466l-3p
- mmu-miR-466c-3p
- mmu-miR-466b-3p
- mmu-miR-3089-5p
- mmu-miR-124-3p
